# FOXP4 (forkhead box P4)

Organism: Homo sapiens
Source: ChEA3 tissue library, lymphatic
Content: genes co-expressed with the factor in samples of this tissue

Co-expressed genes (300):
NCOR2, SCAF1, SCAMP4, CHERP, ZNF213, MAST2, DVL3, DOT1L, TMEM214, WIZ, ANKRD11, BCL9L, PRRC2A, MED25, EPN1, PML, SUPT6H, TBPL2, CC2D1A, SMPD1, PTPN23, SOX12, DNM2, C11orf24, BRD4,
MEN1, DRD4, MICAL3, GSK3A, CNOT3, PRR12, ZFAND3, DLST, NPAP1P6, PRAG1, ENTREP3, PLXNA3, ZBTB12, SH3GL1, ATN1, MLLT1, PHRF1, SYVN1, RP11-435F17.3, ATP6V0C, HSF1, RANBP10, FBRS, VAV2, CERCAM,
ZNF469, FMNL3, PCDHGC3, SREBF2, CLIP2, SIGMAR1, ETV4, PAK4, BICRA, AGPAT1, CIZ1, SETD1A, TRIP6, SYMPK, RP11-192H23.4, CARM1, NRSN2, PRKD2, EIF4G3, BBS5, SIPA1L3, FAM219A, TBC1D10B, ZMIZ2, DMWD,
PCNX3, ICOSLG, TMEM131, DHDDS, KMT2B, ZRSR2P1, GGT5, POM121, EVI5L, PCDHGC5, SPRED3, DDX51, DBF4B, SLC25A22, ATXN2L, TCF3, PPDPF, PLEKHA4, CDC42EP1, MMP14, WDFY4, ZNF865, APC2, CHPF, USP11,
MT2A, AHDC1, CIITA, RERE, XKRX, RAVER1, FZD2, ZNF444, STX1B, LARP1, CCDC9B, SLC66A1, GGN, FSCN2, ZNF777, DHX37, LOXL2, RP11-359E7.3, PCOLCE, NEK6, SEC16A, CLEC11A, TRAK1, ZNF579, BAG6,
PLOD3, AC234582.2, ZC3H18, SLC38A10, LENG8, SRRM2, ZNF513, STRADA, IGHV3-16, DNAJA3, ST6GAL1, PRRC2B, RRBP1, DAP, NUMBL, MYPOP, PLEKHG7, AD000091.3, MAGED1, RTEL1-TNFRSF6B, CTD-2021A8.2, LL0XNC01-131B10.2, AMDHD1, CLPTM1, CIC,
SIN3B, PDLIM1P1, KCNC3, PHLDA2, MDK, EIF4G1, FIZ1, PLEC, VARS1, KHSRP, KDELR1, KRTAP4-16, PLOD1, PPP6R1, BMP1, PCDHGA12, HPCAL1, PABPC1L, BRSK2, GPC1, HSPB1P2, GTPBP2, HECTD3, ZNF628, ZFPL1,
SIDT2, RPL41P2, BTBD6P1, MLXIP, RP11-566K11.2, SBF1, OPA3, LLNLR-304A6.2, B4GALT7, ZNF703, CTB-50L17.10, NCLN, CH507-9B2.1, KIF7, CTA-150C2.20, OGG1, PEX14, PIK3R2, CYTL1, INF2, KCNN4, RP11-178L8.4, SLC2A4RG, LGALS3BP, AKT2,
STAT6, CKAP4, LARGE2, NACC1, NAB2, ACO2, ECM1, ARSI, RP3-359N14.1, RFX1, PRKCSH, IGKV1D-33, TM9SF4, C8orf82, NMB, CD276, MFSD12, SYNPO, PRRX2, ZNF787, MTND2P9, LHPP, KCTD5, KIAA1755, IRS1,
TNK2, FBRSL1, MYO19, CEP164, DERL3, GAREM2, NPAP1P4, OR2T35, GPR39, SYNGR1, CPNE5, SNAPC4, ZFPM1, PIK3C2B, IRAK1, HSPBP1, RHBDF2, CD74, TRIM26, SHC1, COA7, UBALD1, RPL23AP96, CCDC61, TMEM63B,
HLA-DQA1, PEDS1, MARK4, MRC2, ANKH, FNDC11, AOX1, MARVELD1, PNPLA7, PLEKHG2, FP325331.1, ABHD12, FOXL1, PCGF2, TAF4, ZNF512B, LINGO3, REXO1, VAC14, PFN2, IPO13, IFNLR1, IGKV3D-11, POLRMT, GRIN3B,
HLA-DOA, PRRT3, MINK1, TACO1, RAPGEF1, SHARPIN, ZNF318, POU2AF1, MMP17, BTN2A2, MRPL4, UBE2Z, KCNH8, MFAP2, MIDN, COL1A1, DCBLD2, ADIPOR2, RABEP2, PELP1, INO80E, LMF2, IRX5, DDRGK1, CNP
